Organism: Homo sapiens
Source: Harmonizome dataset CCLE Cell Line Proteomics
Set type: cell line
Association: gene-cell line associations by differential expression of genes across cell lines
Measurement: protein expression by mass spectrometry

Genes (334):
PECR KRT23 UNC13D RIN3 PSME4 GOLGB1 LCORL ANKRD10 VPS8 TNNI3K SQLE RAB5B DCUN1D3 MLKL ATP5MK TMEM165 UTP15 TFAP2A PI3 CHD1L CDK7 PSMG1 RILPL2 RIGI PARP10
TMEM201 TUSC1 NAE1 CYTH3 CACNA2D1 PSEN1 IFT172 RAB6C SLC23A2 PRG2 CCDC8 ALDH1A1 CA12 GPD1L MFN2 EMC6 C19orf12 GALNT12 RRP7A VAMP3 LMTK2 DRG2 CNN2 SYNE3 KDM3B
IFT46 VPS13B RCC2 ERAP2 FRAS1 PPP2R5A COX14 SEPTIN8 ATF6 DCAF6 SNX4 MTRF1L UBE3C PSG3 ACAT1 ZC3H14 SCO2 NBAS ESRP2 NOP53 PLXNA3 CELF1 FER PCDHGC3 TFAM
MLYCD OXCT1 GNPAT UBQLN2 PPP2R5C RBM27 DIDO1 STAP2 ALG8 MCM7 UBOX5 DNM2 TIMELESS RGS10 TFB2M ATP6AP2 DLD PEX1 VWA5A IL16 TMEM161A STK25 ZCCHC17 TMEM131 SOD2
HEATR5B MTHFD1L MTA2 EEFSEC TICAM1 ZFC3H1 ALKBH7 MSH3 MARK2 ELAVL1 PPP1R12C RPF2 SIRAL1 ARHGAP39 PLSCR1 PHLPP1 TRIM36 SAP30BP CHFR CSNK1A1 NAXE RMDN2 SHOC2 FIP1L1 ZFYVE16
EIF3L SIK2 GOLGA4 DDX12P PRDX6 EPHA6 OAS2 TRRAP TPD52L2 GOSR2 MPP3 MOGS IQSEC1 PCID2 RASAL3 ALPL PPP2R3C EFCAB14 POLR3A RPTOR RP2 BMS1 FASTKD5 SF3B1 BTAF1
BRI3BP PDSS2 MAPK9 KIFC1 ZCCHC3 ARHGEF11 CTNNB1 TM9SF1 DGKE RPL18 PLP2 GCAT SPTY2D1 HS2ST1 EVPL NEK6 B3GLCT VPS11 MAPK7 TPP2 LIFR MTMR1 RPL7L1 CPSF6 RCL1
TXLNA RAD9A LAMA5 MYDGF ALG6 OSMR NGFR MTA3 KLF10 PTPA MUC1 MRPL42 CROCC LSM10 CENPE PIAS4 PANK1 KHSRP YIF1B VPS39 ADAP1 SEPTIN5 UGP2 COG3 ACAP2
HSDL2 PXN DDX28 POLE SLC38A9 EOGT GPD2 AIF1L KRT19 ABCA1 STAG1 YWHAG STK11 LENG1 TOP2A DDX56 CRKL CAMKK1 NHERF1 C6orf132 P3H4 SHROOM3 FKBP8 TAF2 JOSD1
PRPF40B CNBP IFT56 CC2D1A GYS1 PATL1 FRS2 TOR1A TMEM120B CPLX2 MLF2 ATG9A ROCK1 STARD9 MCAM XPC MYO6 XRCC1 CENPQ CHM FASN SLC39A10 LTN1 EML4 SUGP2
TRAK2 RPA2 R3HCC1 UNC45A SULT2B1 CENPO GOLIM4 ANAPC11 SLC49A4 ITGA6 C2orf68 ATXN2 WDR74 MCM2 PXDN ASH2L UBR1 LARP4 LRG1 CDC26 ATP1A1 RPS6KA2 SCAMP4 PET100 PTPRS
NKAPD1 ITPRIP TMED2 RPS19 LGALS9 LRMDA PCBP1 RASA1 AIRIM XPNPEP1 GIGYF2 TMEM237 PIK3C2A OTUD4 VPS18 CYFIP1 FGF2 SERPINB1 THNSL1 ZNF280C GTPBP1 PLD2 TUB FKBP10 PARVA
SACK1H B4GALT1 UGT8 ERG28 DPP3 PZP ATP6AP1 ELP2 SWAP70 ERICH1 HNRNPU PCK2 CXorf38 TMCO6 METTL13 PCDHB2 PRPSAP2 CAMSAP2 MARCHF6 PIK3AP1 ARHGEF5 RARS1 TMEM177 BIN1 CHD4
CNOT3 ETV3 KCTD13 CMTR1 PLXNB1 LDAH TRIM13 MRPL35 FRYL

Set: CALU6_LUNG
Lung Adenocarcinoma cell line (Cancer Cell Line Encyclopedia)
Link: https://depmap.org/portal/cell_line/CALU6_LUNG
